renal artery disease
Homo sapiens, Harmonizome dataset GWASdb SNP-Disease Associations

Link: http://jjwanglab.org/gwasdb/gwasdb2/gwasdb2/go_trait/DOID:2388
Set type: disease
Association: gene-disease associations by manual GWAS curation
Measurement: genetic association by data aggregation from genome-wide association and other genetic association studies

Genes (49):
SELP MSRA PPP1R9A SVIL SORCS3 ZNF423 NAV2 ODAD2 ATG5 CLDN10 H1-8 ARID1B MEOX2 MOXD1 PRMT8 TBC1D1 ROBO2 CSMD1 CNTNAP5 EEF1E1 MYT1L PTPRG NKAIN2 RORC COBL
CNIH3 EPB41L4A CATSPERE ZNF57 TNIK CTNNA2 NGEF FGF12 ZDHHC21 FAM178B DPYS AQP10 PON1 CLEC4M PSMD3 RYBP PRKD1 XYLT1 GNAL CYBA VANGL1 RAB31 GRIN2B ITGA11
